Organism: Caenorhabditis elegans
Source: WormEnrichr library Coexpression Predicted GO Cellular Component 2018
Set type: genes predicted for the term from their co-expression with genes already linked to it

Genes (42):
- mcm-3 (DNA replication licensing factor MCM3)
- wee-1.3 (Membrane-associated tyrosine- and threonine-specific cdc2-inhibitory kinase wee-1.3)
- mcm-4 (DNA replication licensing factor mcm-4)
- cdl-1 (Histone RNA hairpin-binding protein)
- mes-1 (Protein mes-1)
- act-2 (Actin-2)
- efl-1 (E2F/DP family winged-helix DNA-binding domain-containing protein)
- zen-4 (Kinesin-like protein)
- lex-1 (Tat-binding homolog 7)
- tbb-1 (Tubulin beta chain)
- meg-2 (Protein meg-2)
- gld-3 (Defective in germ line development protein 3)
- lag-1 (Suppressor of hairless protein homolog)
- pcn-1 (Proliferating cell nuclear antigen)
- lin-54 (CRC domain-containing protein;Protein lin-54)
- nasp-2 (Tetratricopeptide SHNi-TPR domain-containing protein)
- cyk-4 (Rac GTPase-activating protein 1)
- pqn-59 (Prion-like (glutamine/asparagine-rich) domain bearing protein pqn-59)
- dscc-1 (Sister chromatid cohesion protein DCC1)
- xpo-1 (Exportin-1 C-terminal domain-containing protein;Importin N-terminal domain-containing protein)
- mrg-1 (Mortality factor related protein 1)
- hsr-9 (Protein hsr-9)
- tlk-1 (Protein kinase domain-containing protein;Serine/threonine-protein kinase tousled-like 1)
- bub-3 (Mitotic checkpoint protein bub-3)
- hda-1 (Histone deacetylase 1)
- pig-1 (Maternal embryonic leucine zipper kinase)
- ani-1 (Anillin-like protein 1)
- sup-17 (Disintegrin and metalloproteinase domain-containing protein 10 homolog)
- cdk-1 (Cyclin-dependent kinase 1)
- tpxl-1 (TPX2 domain-containing protein)
- isw-1 (Chromatin-remodeling complex ATPase chain isw-1)
- mcm-2 (DNA replication licensing factor MCM2)
- wdr-5.3 (WD repeat-containing protein wdr-5.3)
- icp-1 (Inner centromere protein ARK-binding domain-containing protein)
- ifet-1 (Translational repressor ifet-1)
- mex-1 (C3H1-type domain-containing protein)
- ulp-2 (Ubiquitin-like protease 2;Ubiquitin-like protease family profile domain-containing protein)
- plk-1 (Serine/threonine-protein kinase plk-1)
- swsn-2.2 (SWI/SNF chromatin-remodeling accessory subunit 2)
- tba-1 (Tubulin alpha chain)
- sumv-1 (Protein sumv-1)
- npp-10 (Nuclear pore complex protein Nup98)

Set: P-body (GO:0000932)
